GO term: carboxylic acid metabolic process
Species: Xenopus laevis
Database: Gene Ontology annotations
Description: The chemical reactions and pathways involving carboxylic acids, any organic acid containing one or more carboxyl (COOH) groups or anions (COO-).
Identifier: GO:0019752
Synonyms: carboxylic acid metabolism
Parent terms: is a oxoacid metabolic process
Child terms with annotated genes: sulfur amino acid metabolic process (8); N-acetylneuraminate metabolic process (8); arginine metabolic process (5); icosanoid metabolic process (13); aromatic amino acid metabolic process (21); branched-chain amino acid metabolic process (10); L-ascorbic acid metabolic process (1); monocarboxylic acid metabolic process (154); carnosine metabolic process (2); dicarboxylic acid metabolic process (20); carboxylic acid biosynthetic process (83); carboxylic acid catabolic process (77); UDP-glucuronate metabolic process (3); uroporphyrinogen III metabolic process (2); tricarboxylic acid metabolic process (8); branched-chain alpha-keto acid decarboxylation to branched-chain acyl-CoA (2); proteinogenic amino acid metabolic process (60); non-proteinogenic amino acid metabolic process (9)
Aspect: biological process
Evidence codes: IEA electronic annotation

Genes annotated directly: acts upstream of or within, IEA (28):
ddc.L, agxt.S, agxt.L, gad1.2.S, aldh5a1.L, mdh2.L, mthfd2.L, gad1.S, dld.L, ldha.L, nanp.L, pycr1.L, uevld.L, sgpl1.L, ldha.S, aspg.L, haao.L, mthfd2l.S, pdxdc1.L, gad1.L, aldh5a1.S, mdh2.S, mdh1.S, csad.L, gad1.2.L,
ldhb.L, dld.S, ldhb.S

Further genes annotated to more specific terms (269):
etfb.L, phgdh.L, slc25a44.L, arg2.L, lias.S, ptgs2.S, gcat.L, gldc.S, carnmt1.S, pgam1.S, acadm.L, mcat.L, fads1.S, idh2.L, ugdh.S, gapdh.S, hibadh.S, hacd3.L, hk3.L, gamt.L, pklr.L, tdo2.L, osbpl3.S, gpi.S, gcat.S,
pfkp.L, oxsm.S, hkdc1.L, acadsb.L, oat.S, gpt2.L, eno3.L, acmsd.L, abcd1.S, bpgm.L, pgam2.L, prxl2b.L, hacd1.S, asah1.L, pah.S, elovl2.S, aldob.S, idh1.L, mthfd1.L, pdha1.S, ugdhl.L, amt.L, aldh18a1.L, ilvbl, grhpr.2.L,
afmid.L, eno1.S, gpt.L, nans.S, gapdh.L, cmas.L, hk1.L, aldh1a3.S, fasn.L, acox1.S, hpd-like.2.L, cs.L, aldob.L, nadsyn1.L, mgat4a.L, adi1.L, hpdl.S, gck.L, hsd17b4.L, acox2.L, npl.S, mgst3.S, gamt.S, aldh1a2.L, elovl1.S,
acsl6.L, fads2.S, bcat2.L, amdhd2.L, alox5ap.S, oat.L, aldoa.S, slc25a44.S, aacs.L, crata.L, tph1.L, pdhx.S, mccc2.S, hk3.S, mlycd.S, hacd4.L, hsd17b12.L, pdha1.L, psat1.L, elovl5.S, pfkp.S, acadl.L, pycr3.L, carns1.L, hsd17b12.S,
acad9.S, pklr.S, elovl7.S, rbp1.S, tpi1.S, cyp26a1.L, gpt.S, aacs.S, eno1.L, acoxl.L, hkdc1.S, pdhb.S, aldh1l2.S, elovl2.L, uros.L, idh2.S, olah.L, dbt.S, mthfd1l.L, aldh1l2.L, gatm.L, mthfr.L, ltc4s.2.L, fahd2a.L, ddo.L,
fads2.L, decr2.L, akr1d1.S, foxk2.L, bpgm.S, psat1.S, d2hgdh.S, acat1.S, cyp26a1.S, hadha.S, cyp7a1.L, kynu.L, pck1.S, cryl1.L, elovl1.L, naaa.L, psph.L, pdhx.L, asrgl1.L, elovl5.L, cad.L, hibadh.L, mgst3.L, acly.L, pah.L,
pgam1.L, ptgs2.L, ass1.L, idh1.S, ptges2.L, mthfr.S, pkm.L, pkm.S, gatm.S, osbpl6.L, tpi1.L, hal.L, acadm.S, arg1.L, pgk1.S, cyp7a1.S, cmah.L, ogdh.S, nans.L, acsf3.S, bcat1.L, acat1.L, renbp.L, ptgs1.S, aldoa.L,
echs1.L, prodh2.L, osbpl3.L, tat.L, prodh.L, sephs1.L, ogdhl.L, ido2.L, pfkm.S, gstz1.L, pfkm.L, acot12.L, hacd1.L, phyh.S, XB5796436.L, ptgr2.S, pgam2.S, acadvl.L, gls2.L, acsl1.S, gpi.L, acox3.L, hibch.L, hal.2.L, acly.S,
ehhadh.S, ech1.L, npl.L, acox1.L, cth.L, elovl7.L, kgd4.S, nags.L, gcsh.L, pck1.L, hacl1.L, rgn.L, gls.S, aldh1a3.L, fads1.L, mdh1b.L, dlat.L, hal.2.S, asns.L, ndufab1.S, hadha.L, pccb.S, abcd1.L, ugdh.L, phyh.L,
acsl5.L, fah.L, mcat.S, cbs.S, abcd2.L, arg2.S, apip.S, grhpr.L, th.S, aldh1l1.L, rbp1.L, phgdh.S, cbs.L, cryl1.S, elovl4.S, aasdhppt.S, mgst2.S, eno4.L, hpd.L, aldoc.L, cs.S, cps1.L, got1.S, cpt1al.L, cpt1b.L,
hgd.L, hadh.L, abcd2.S, alox5ap.L, gls.L, pdhb.L, pccb.L, naaal.L, cpt2.S, psph.S, osbpl6.S, acaca.S, cpt2.L, hacd2.S, hacd3.S, pgk1.L, dbt.L, acsl1.L, uros.S
